Organism: Homo sapiens
Source: miEAA, miRBase Seed family mature

microRNAs (2):
- hsa-miR-4526
- hsa-miR-3660

microRNA set: CUGACAG
